Organism: Rattus norvegicus
Source: Alliance of Genome Resources disease annotations
Evidence codes: IEA electronic annotation

Associated genes (1):
- Dnal1 (dynein, axonemal, light chain 1): implicated via orthology, IEA based on DNAL1 (Hsa)

Disease: primary ciliary dyskinesia 16
A primary ciliary dyskinesia that is characterized by autosomal recessive inheritance with absence of ciliary outer dynein arms, early infantile onset of respiratory distress, and variable occurrence of situs inversus and has material basis in homozygous mutation in the DNAL1 gene on chromosome 14q24.3.
Identifier: DOID:0110613
Synonyms: CILD16; primary ciliary dyskinesia 16 with or without situs inversus
Parent terms: is a primary ciliary dyskinesia
